# adenylate kinase activity

Organism: Homo sapiens
Source: Harmonizome dataset GO Molecular Function Annotations 2015
Set type: molecular function

Catalysis of the reaction: ATP + AMP = 2 ADP. (Gene Ontology, GO_0004017)

Genes (7):
AK1, AK2, AK3, AK5, AK6, AK7, AK8

Link: http://amigo.geneontology.org/amigo/term/GO:0004017
